# resistance to chemicals: decreased (ergokonin A)

Organism: Candida albicans SC5314
Source: Candida Genome Database phenotype annotations

Genes whose perturbation gives this phenotype (2):
- RHO1 (Rho family GTPase): null, heterozygous diploid, competitive growth PMID:17604452
- GSC1 (1,3-beta-glucan synthase): null, heterozygous diploid, competitive growth PMID:17604452

Parent terms: is a resistance to chemicals: decreased
